mix-1 (Mitotic chromosome and X-chromosome-associated protein mix-1)
Caenorhabditis elegans, GTRD 18.06

Method: at least one ChIP-seq meta-cluster of the factor in the promoter, -1000 to +100 bp from the transcription start site

Bound genes (801):
21ur-11187, 21ur-11780, 21ur-12712, 21ur-12945, 21ur-13356, 21ur-13424, 21ur-13616, 21ur-14097, 21ur-14519, 21ur-14662, 21ur-15024, 21ur-15445, 21ur-15640, 21ur-1581, 21ur-2191, 21ur-224, 21ur-2546, 21ur-4138, 21ur-4553, 21ur-5406, 21ur-592, 21ur-7330, 21ur-9409, aak-2, abu-12,
acr-2, acs-22, act-4, adm-2, ags-3, AH9.7, ajm-1, alg-5, apa-2, aps-2, arf-6, asb-2, asg-2, asp-4, atf-6, atg-18, attf-5, atx-2, B0272.3, B0334.12, B0348.10, B0393.10, B0395.3, B0495.9, B0523.6,
bet-2, C01B10.48, C01C4.5, C02B4.8, C02B4.t2, C02B8.6, C02F12.t1, C03A3.1, C03A3.2, C03A3.7, C03B1.16, C03F11.t1, C04A11.2, C04A11.7, C04A11.t1, C04A2.11, C04A2.t1, C04B4.2, C04C11.8, C04E7.t1, C04G6.12, C05A9.5, C05A9.6, C05E11.9, C05G6.t1,
C06A1.9, C06A6.14, C06A6.2, C06E7.4, C06E7.90, C06G1.t1, C07A12.19, C10C6.8, C14A11.2, C14A11.9, C14F11.14, C15C7.12, C16A11.2, C16B8.t2, C16B8.t3, C16C10.4, C16C2.8, C17C3.22, C17G1.9, C18A11.12, C18A11.13, C18A11.t1, C18A11.t2, C18B12.4, C18B12.9,
C18B2.4, C18H7.16, C23F12.4, C24A3.10, C24A3.11, C24A3.2, C24G6.10, C24G6.12, C24H10.2, C25F6.10, C25F6.12, C25F6.15, C25F6.27, C26C6.12, C27C12.1, C27C12.4, C27H5.9, C28G1.2, C28G1.9, C28G1.t1, C29F7.3, C29F7.t2, C30E1.9, C33A11.2, C33D12.13,
C33G3.12, C33G3.t2, C34D10.1, C34F11.10, C34F11.11, C34F6.18, C34F6.7, C34H3.15, C37A2.t1, C40H5.13, C40H5.t1, C41G11.18, C41G11.20, C42D8.14, C42D8.t1, C44C10.11, C45B2.6, C46C11.4, C46C11.5, C46F11.4, C51F7.3, C51F7.4, C52B9.16, C52G5.t1, C53B7.8,
C53C7.t1, C53C7.t2, ccd-5, ccdc-47, cdc-48.1, cdk-11.2, cdk-4, cebp-1, ceh-30, ceh-39, cel-1, chmp-7, chtl-1, chup-1, clec-53, cnnm-2, coel-1, cogc-2, cox-5B, cpr-9, cyn-5, cyn-8, D1005.10, D1005.4, D2021.5,
D2021.6, ddp-1, dhhc-1, dhhc-10, dhhc-14, dhhc-9, dhs-25, dim-1, DL2.1, DL2.2, dnj-14, dnj-19, dnj-5, dpy-22, dpy-23, dvc-1, dyn-1, E03E2.t1, ears-2, eat-16, ecps-1, eef-1A.2, eelo-2, egg-5, eor-2,
epg-7, epn-1, erfa-3, F01E11.12, F02D10.11, F02D10.12, F02D10.14, F02D10.t2, F08B12.7, F08G12.3, F08G5.18, F08G5.3, F08G5.t1, F08G5.t2, F08G5.t3, F09B9.5, F09C8.2, F09E5.9, F09F9.9, F10D7.5, F11C1.1, F11C1.7, F12D9.t2, F13C5.2, F13D11.13,
F13D11.14, F13D11.9, F14B4.4, F14B4.t2, F15G9.5, F15G9.8, F15G9.t1, F15G9.t2, F16B12.4, F16B12.6, F17E5.2, F17H10.8, F17H10.t1, F18H3.1, F19C6.11, F19C6.2, F22F1.6, F22F1.9, F22F1.t6, F23C11.2, F25F6.4, F25F6.t1, F25F6.t2, F26E4.14, F26E4.16,
F26F4.14, F28C10.3, F28H6.4, F28H6.7, F28H6.9, F28H6.t1, F31B12.3, F31B12.6, F31B12.t1, F31F7.5, F31F7.6, F32A6.12, F32A6.t1, F32B4.t1, F32E10.10, F33C8.7, F33C8.9, F33G12.t1, F34H10.7, F35A5.8, F35H12.1, F36H1.17, F38B6.10, F38B6.17, F38E11.14,
F38E9.8, F38H4.15, F39B1.5, F39C12.8, F39G3.3, F40B5.2, F40F11.3, F40F11.5, F41D9.15, F41D9.t1, F41D9.t2, F41D9.t3, F42A6.6, F42D1.5, F42D1.7, F42D1.t1, F43C9.5, F43C9.t1, F43E12.3, F43E12.6, F44E5.14, F44E7.17, F44E7.4, F45B8.9, F46F2.12,
F46G11.19, F46G11.t1, F46G11.t2, F46H5.2, F46H5.4, F47B10.11, F47B10.12, F47B7.11, F47E1.t1, F47G6.t1, F48E3.11, F48F7.6, F49E7.t1, F49E7.t2, F52B10.17, F52B10.18, F52B10.22, F52B10.8, F52B10.9, F52E10.8, F52H2.1, F52H2.13, F53B3.10, F53B3.12, F53B3.3,
F53B3.5, F54C9.12, F54C9.14, F54E4.14, F54E4.17, F55A11.10, F55A11.11, F55A11.13, F55A8.4, F55D10.4, F55F1.8, F55G7.1, F56C3.t1, F56F4.10, F56F4.11, F56F4.t2, F57F5.7, F57F5.t1, F57G12.1, F57G12.6, F58A3.6, F58D5.5, F59C12.4, F59F3.10, F59F5.9,
fbxa-141, fbxb-58, fbxb-85, fbxc-44, fbxl-2, flh-3, fubl-3, fust-1, gap-2, gcc-1, gcy-33, gei-6, gfi-3, git-1, glit-1, glr-6, gly-12, gly-13, gob-1, grk-1, H08J11.11, H08J11.13, H08J11.t3, H08J11.t4, H08J11.t5,
H12I19.115, H28G03.2, H35N09.2, H41C03.3, hach-1, haf-6, hex-3, hil-7, his-24, his-3, his-4, his-61, his-62, his-67, his-68, hmg-1.1, hpk-1, hst-6, idh-2, idhg-1, ife-3, ife-4, iff-2, ift-81, ile-2,
ima-1, ins-39, inx-2, inx-3, ivns-1, K01G5.10, K02A4.4, K02A4.9, K02A4.t2, K02B9.6, K02B9.9, K02E10.10, K02H8.4, K03E6.8, K04D7.8, K04D7.9, K05C4.7, K05C4.8, K05C4.9, K07E3.2, K08A8.4, K08A8.8, K08F11.7, K09A11.t1, K09C8.11,
K09C8.t1, K09F5.14, K09F5.8, K09G1.1, K10B2.4, K10B3.5, K11E4.t2, K11E4.t3, K11G12.6, K11H12.12, K11H12.13, K11H12.8, K12H4.5, kin-29, klc-1, klp-18, krr-1, larp-1, let-70, let-92, lev-9, lgl-1, lin-15B, lin-59, lin-66,
linc-22, linc-33, linc-78, linc-82, lmp-1, lnp-1, lpr-3, lsd-1, M02D8.3, M02F4.t1, M02F4.t2, M03F4.10, M163.19, M60.6, M7.15, M79.11, M79.14, madd-3, mans-3, math-33, mbk-1, mboa-7, mct-6, mdl-1, mdt-1.2,
mdt-6, mdt-9, mec-6, mek-1, memb-1, mig-22, mig-38, mir-1829.3, mir-35, mir-36, mir-37, mir-38, mir-39, mir-40, mir-41, mir-47, mir-49, mir-51, mir-52, mir-58.1, mir-62, mir-73, mir-74, mir-90, miz-1,
mlcd-1, mnk-1, mob-3, mocs-1, mom-1, mrck-1, mrp-5, mrpl-23, mrps-28, mtcu-2, mtss-1, myrf-2, nas-10, nck-1, ndrr-2, ndx-6, nfya-1, nhl-2, nhr-255, nhr-35, nhr-40, nhr-47, nhr-48, nhr-49, nipi-3,
nkat-3, nmad-1, noca-2, npp-14, npp-6, npp-8, nspc-17, nucb-1, oga-1, pab-2, pat-9, pbrm-1, pccb-1, pdhk-2, pdi-2, pek-1, pfn-2, phf-34, piit-1, pix-1, plrg-1, pmpl-1, ppk-3, pqn-39, pqn-51,
prmn-1, ptrn-1, puf-9, pvf-1, pxf-1, R01H5.2, R01H5.t1, R02D5.16, R02D5.17, R02D5.22, R03G5.6, R04A9.t1, R04D3.t2, R04E5.9, R07E4.3, R07E4.5, R106.6, R106.8, R11.t1, R11.t2, R11.t3, R11B5.11, R11B5.12, R11B5.t1, R12E2.18,
R148.3, R160.11, R193.4, R193.5, rab-14, rab-6.2, rbc-1, rbm-3.1, rbm-3.2, rei-2, rga-8, rgs-6, rgs-9, rnf-121, rpl-11.2, rpl-15, rpl-3, rpl-35, rpl-7A, rrn-4.13, rrn-4.7, rrn-4.8, rte-1, rtfo-1, sas-5,
sav-1, scc-2, sdc-1, sdha-1, sec-15, sec-16A.2, sec-22, sec-3, sel-12, selt-1.1, sem-5, serp-1.1, set-21, set-4, set-6, sir-2.2, sls-1.11, sls-1.4, sls-1.9, sls-2.1, sls-2.2, sls-2.4, smcl-1, smg-2, sms-2,
snrp-40.1, snx-1, sor-3, spat-3, spcs-3, spd-5, spe-48, spgt-1, sre-23, srpr-1.1, srv-21, srz-42, stau-1, suca-1, sucl-1, sup-37, sup-5, sup-7, sur-7, swsn-3, syd-2, sym-3, sym-4, T01C8.9, T02E1.9,
T03F7.14, T03F7.8, T03G6.t1, T04C10.7, T04C10.8, T04F8.2, T06C12.16, T06H11.17, T06H11.18, T06H11.t2, T07H6.t2, T08A9.15, T08B2.13, T08B2.t1, T10B10.11, T10B10.4, T13C5.6, T13H2.9, T14F9.13, T14F9.17, T14F9.t1, T14G11.1, T14G8.3, T18D3.t1, T19B4.8,
T19B4.9, T20F7.1, T21H8.11, T22B2.9, T24B8.12, T24B8.7, T24D8.11, T24D8.14, T25C12.7, T26C11.10, T26C11.t1, T27A8.8, T28B4.14, T28B4.t1, T28D9.1, T28D9.11, T28D9.13, taf-3, tag-123, tag-275, tag-340, tasp-1, tatn-1, tbb-4, tent-5,
tir-1, tmbi-4, tos-1, trap-2, trpp-9, tsp-21, ttc-7, ttr-6, twf-2, twk-5, uba-5, ubc-12, ucr-2.1, uggt-1, unc-115, unc-73, unc-84, unc-85, uncp-18, usp-4, vang-1, vha-12, vha-15, vps-25, vps-45,
W01C8.11, W01C8.13, W01C8.15, W01C8.5, W01C9.6, W02H3.t1, W03C9.9, W03F8.4, W03G11.t1, W04G3.5, W05B2.8, W05H7.1, W05H9.4, W06B11.7, W06B11.9, wdr-23, wdr-83, wip-1, wrt-3, wshc-2, Y105C5A.1268, Y105C5A.1272, Y116A8C.9, Y17D7C.2, Y24D9A.10,
Y24D9A.9, Y34B4A.15, Y34B4A.2, Y37A1B.332, Y37A1B.333, Y37A1B.335, Y37A1B.336, Y37A1B.337, Y39A3CL.7, Y43F8C.22, Y48B6A.18, Y48B6A.23, Y49A10A.2, Y52B11A.19, Y57E12AL.1, Y57E12AL.6, Y59E1B.t2, Y62E10A.20, Y62F5A.14, Y62F5A.15, Y62F5A.16, Y62H9A.7, Y67D8A.6, Y67D8A.7, Y97E10AR.1,
ZC13.1, ZC506.1, zfp-1, zfp-3, ZK154.5, ZK265.10, ZK287.12, ZK377.13, ZK377.7, ZK470.2, ZK484.10, ZK484.9, ZK546.18, ZK563.8, ZK563.t1, ZK678.11, ZK678.t1, ZK816.3, ZK816.8, ZK816.9, ZK899.10, ZK899.9, ZK899.t1, ZK994.7, ZK994.t2,
znf-207
